Organism: Homo sapiens
Source: Probes & Drugs

Targets (6):
- NPC1 (NPC intracellular cholesterol transporter 1): biochemical pActivity 6.35
- RORC (RAR related orphan receptor C): biochemical pActivity 4.65
- SMN1 (survival of motor neuron 1, telomeric): biochemical pActivity 5.6
- POLB (DNA polymerase beta): biochemical pActivity 4.5
- RAB9A (RAB9A, member RAS oncogene family): biochemical pActivity 6.5
- ALDH1A1 (aldehyde dehydrogenase 1 family member A1): biochemical pActivity 4.4

Compound: WYE-176270
